# regulation of osteoclast development

Organism: Sus scrofa
Source: Gene Ontology annotations
Aspect: biological process
Evidence codes: IBA biological aspect of ancestor

Any process that modulates the frequency, rate or extent of osteoclast development.

Genes annotated directly (1):
- SIGLEC15 (sialic acid binding Ig like lectin 15): involved in, IBA

Further genes annotated to more specific terms (4):
FBN1 FBXW7 TYROBP LTF

Identifier: GO:2001204
Synonyms: regulation of osteoclast cell development
Parent terms: is a regulation of hemopoiesis
Regulates: regulates osteoclast development
Child terms with annotated genes: negative regulation of osteoclast development (3); positive regulation of osteoclast development (1)
